# CHEMBL205654

Organism: Homo sapiens
Source: DSigDB
Evidence: Therapeutic Target Database

Inhibitor (4):
- CHRM3 (cholinergic receptor muscarinic 3)
- PDE4A (phosphodiesterase 4A)
- PDE4D (phosphodiesterase 4D)
- PDE4B (phosphodiesterase 4B)
